Organism: Homo sapiens
Source: Harmonizome dataset GO Biological Process Annotations 2025
Set type: biological process
Association: gene-biological process associations from curated gene annotations
Measurement: association by literature curation

Genes (8):
CARMIL2, CLASP1, CLASP2, DDR2, FSCN1, IL6, MELTF, PDPN

Set: positive regulation of extracellular matrix disassembly
Any process that increases the rate, frequency or extent of extracellular matrix disassembly. Extracellular matrix disassembly is a process that results in the breakdown of the extracellular matrix. (Gene Ontology, GO_0090091)
Link: http://amigo.geneontology.org/amigo/term/GO:0090091
